# heptose-1-phosphate adenylyltransferase activity

Organism: Pseudomonas aeruginosa PAO1
Source: Gene Ontology annotations
Aspect: molecular function
Evidence codes: IBA biological aspect of ancestor; IEA electronic annotation

Catalysis of the reaction: D-beta-D-heptose-1-phosphate + ATP = ADP-D-glycero-D-manno-heptose.

Genes annotated directly (1):
- rfaE (bifunctional heptose 7-phosphate kinase/heptose 1-phosphate adenyltransferase): enables, IBA; IEA

Identifier: GO:0033786
Synonyms: D-beta-D-heptose 1-phosphate adenylyltransferase activity; heptose 1-phosphate adenyltransferase activity
Parent terms: is a adenylyltransferase activity
